Gene set: MOLT-4_cell (part 2 of 2)
Species: Homo sapiens
Database: Enrichr library Jensen TISSUES
Set type: genes or proteins expressed in a tissue or cell type
Resource: http://tissues.jensenlab.org/

Genes, continued:
MTERF3, MTF2, MTHFD1, MTHFD2, MTHFS, MTIF2, MTIF3, MTMR2, MTMR4, MTMR6, MTPN, MTR, MTREX, MTRFR, MTSS2, MTX1, MTX2, MUC19, MUC3A, MUS81, MUTYH, MX2, MYB, MYBL1, MYBL2,
MYC, MYCBP2, MYCBPAP, MYD88, MYDGF, MYG1, MYH10, MYH14, MYH7B, MYH9, MYL10, MYL12A, MYL12B, MYL6, MYL6B, MYO10, MYO18A, MYO18B, MYO7B, MYO9A, MYO9B, MYRF, MZB1, N4BP2L2, NAA10,
NAA15, NAA16, NAA20, NAA38, NAA50, NAA60, NAALADL2, NAB2, NABP2, NACC1, NADK, NAE1, NAGK, NAMPT, NAMPTP1, NANS, NAP1L1, NAP1L4, NAPA, NAPRT, NARF, NARS1, NASP, NAT10, NAT16,
NAT9, NAXD, NBEA, NBEAL1, NBN, NCAPD2, NCAPD3, NCAPG, NCAPG2, NCBP2, NCF2, NCK1, NCK2, NCKAP1, NCKAP1L, NCKIPSD, NCLN, NCOA4, NCOA7, NCOR1, NCOR2, NCSTN, NDE1, NDEL1, NDFIP1,
NDRG1, NDRG3, NDST1, NDUFA1, NDUFA10, NDUFA11, NDUFA12, NDUFA13, NDUFA2, NDUFA5, NDUFA7, NDUFA8, NDUFA9, NDUFAB1, NDUFAF3, NDUFAF5, NDUFB1, NDUFB10, NDUFB11, NDUFB2, NDUFB3, NDUFB4, NDUFB5, NDUFB6, NDUFB7,
NDUFB8, NDUFB9, NDUFC1, NDUFC2, NDUFS1, NDUFS2, NDUFS3, NDUFS4, NDUFS5, NDUFS6, NDUFS7, NDUFS8, NDUFV1, NDUFV2, NECAB1, NECAB3, NECAP2, NEDD1, NEDD8, NEIL1, NEIL3, NEK2, NEK7, NEK9, NELFA,
NELFB, NELFE, NEMP1, NET1, NETO2, NFAM1, NFATC2IP, NFATC4, NFE2L1, NFE2L2, NFKBIA, NFU1, NFYB, NGDN, NGLY1, NGRN, NHERF1, NHP2, NIF3L1, NIFK, NINJ2, NINL, NIPA2, NIPAL1, NIPSNAP1,
NIPSNAP2, NISCH, NIT1, NKAIN4, NKAP, NKIRAS2, NKTR, NLGN1, NLRX1, NMB, NME1-NME2, NME4, NMI, NMT1, NNAT, NNT, NOAZFP, NOB1, NOL11, NOL12, NOL4L, NOL6, NOL7, NOL8, NOL9,
NOLC1, NOM1, NOMO1, NONO, NOP10, NOP14, NOP2, NOP53, NOP56, NOSIP, NOTCH1, NOTCH2NLA, NOTCH4, NPC2, NPEPL1, NPEPPS, NPHP3, NPLOC4, NPM1, NPPA, NPR1, NPRL2, NR2C2, NR2C2AP, NRBP2,
NRDC, NREP, NRK, NRN1, NRSN2, NSA2, NSD2, NSF, NSL1, NSMAF, NSMCE4A, NSRP1, NT5C, NT5C1B, NT5C2, NT5C3B, NTAN1, NUBP2, NUBPL, NUCB1, NUCB2, NUCKS1, NUCLEOLIN, NUDCD1, NUDT1,
NUDT11, NUDT12, NUDT21, NUDT3, NUDT4, NUF2, NUMBL, NUP107, NUP133, NUP153, NUP205, NUP210L, NUP37, NUP43, NUP50, NUP54, NUP85, NUP88, NUP93, NUSAP1, NUTF2, NUTM2F, NXF1, NXPE1, NXPH3,
NXT1, NYAP2, OARD1, OAS3, OAT, OAZ1, OAZ2, OCA2, OCIAD1, OCSTAMP, ODC1, OFD1, OGA, OGFR, OGT, OLA1, OPTN, OR10G7, OR52K1, OR5T3, ORAI3, ORMDL2, OS9, OSBP, OSBPL8,
OSTF1, OTUD4, OTUD6B, OVOL3, OXA1L, OXCT1, OXSR1, P2RX2, P2RX5, P4HA1, P4HB, P4HTM, PA2G4, PABPC4, PABPN1, PACS1, PACSIN2, PAF1, PAFAH1B1, PAFAH1B3, PAGE3, PAICS, PAK2, PAK4, PALLD,
PALM2AKAP2, PAM16, PAN2, PAN3, PANK2, PANK3, PAPOLA, PAPSS1, PAQR4, PARK7, PARL, PARP1, PARP10, PARP2, PARP4, PARP8, PATJ, PAX6, PAXBP1, PAXIP1, PBK, PBRM1, PBX2, PBXIP1, PCBP1,
PCBP2, PCCB, PCDH10, PCDH11X, PCDH12, PCGF3, PCID2, PCLAF, PCM1, PCMT1, PCMTD2, PCNA, PCNP, PCNT, PCNX4, PDAP1, PDCD10, PDCD4, PDCD5, PDCD6, PDCD6IP, PDCL2, PDCL3, PDE12, PDE6D,
PDGFC, PDHA1, PDHB, PDIA3, PDIA4, PDIA5, PDIA6, PDS5A, PDSS1, PDXDC1, PDXK, PDZD9, PEA15, PEBP1, PEF1, PELI1, PELI2, PELP1, PER3, PEX5, PFAS, PFDN2, PFDN4, PFDN5, PFDN6,
PFKFB3, PFKL, PFKM, PFKP, PFN1, PFN2, PGAM1, PGAM4, PGAP2, PGBD2, PGD, PGGHG, PGK1, PGLS, PGM1, PGM2, PGRMC1, PGRMC2, PHACTR1, PHB1, PHB2, PHC1, PHF1, PHF10, PHF11,
PHF20, PHF5A, PHF6, PHGDH, PHIP, PHKB, PHLDB2, PHPT1, PHYHIP, PI4KA, PI4KB, PIANP, PICALM, PIEZO1, PIGK, PIGP, PIGT, PIH1D1, PIK3C2A, PIK3R3, PIKFYVE, PILRB, PIN4, PIP, PIP4K2A,
PIP4K2B, PIP4K2C, PITHD1, PITPNA, PITPNB, PITPNC1, PITPNM1, PIWIL4, PJA2, PJVK, PKD2, PKHD1L1, PKIA, PKIG, PKM, PLA2G2C, PLAAT4, PLAC8, PLAUR, PLCD1, PLCD3, PLCG1, PLCXD1, PLD2, PLEK2,
PLEKHA7, PLEKHB2, PLEKHG5, PLEKHG6, PLEKHH2, PLEKHJ1, PLEKHM1, PLEKHM2, PLEKHO1, PLEKHO2, PLIN2, PLIN3, PLK4, PLOD3, PLP2, PLPBP, PLPP7, PLPPR2, PLTP, PMAIP1, PMPCA, PMPCB, PMS1, PNISR, PNKP,
PNMA2, PNN, PNPLA6, PNPO, PNPT1, PNRC1, PNRC2, POC1B, POFUT3, POGK, POGZ, POLB, POLD1, POLD3, POLDIP3, POLE2, POLE3, POLG, POLR1D, POLR2A, POLR2B, POLR2E, POLR2F, POLR2G, POLR2H,
POLR2J, POLR2K, POLR2L, POLR3E, POLR3H, POLR3K, POM121, POM121C, POMP, POP4, POP5, POP7, POTEF, POU6F2, PP2D1, PPA1, PPA2, PPCS, PPHLN1, PPIB, PPID, PPIF, PPIG, PPIH, PPIL3,
PPIL4, PPIP5K2, PPM1A, PPM1B, PPM1G, PPM1K, PPME1, PPP1CC, PPP1R10, PPP1R11, PPP1R12A, PPP1R14A, PPP1R3B, PPP1R7, PPP1R8, PPP2CA, PPP2CB, PPP2R1A, PPP2R3A, PPP2R3C, PPP2R5A, PPP2R5B, PPP2R5C, PPP2R5D, PPP2R5E,
PPP3CB, PPP4C, PPP4R1, PPP4R3A, PPP6C, PPP6R1, PPP6R3, PPRC1, PPT1, PPT2, PRADC1, PRAF2, PRAM1, PRC1, PRCC, PRCP, PRDM11, PRDM15, PRDM4, PRDX1, PRDX2, PRDX3, PRDX4, PRDX5, PRDX6,
PRELID1, PRELID3B, PRICKLE1, PRICKLE2, PRICKLE4, PRIM1, PRKACA, PRKACB, PRKAG1, PRKAR1A, PRKAR1B, PRKAR2A, PRKCA, PRKCB, PRKCH, PRKCI, PRKCQ, PRKCSH, PRKD2, PRKDC, PRKG1, PRKRA, PRKRIP1, PRMT1, PRMT5,
PRMT9, PRNP, PROSER2, PRPF19, PRPF3, PRPF31, PRPF38A, PRPF4, PRPF40A, PRPF6, PRPF8, PRPS1, PRPS2, PRPSAP1, PRPSAP2, PRR12, PRR13, PRR14, PRR7, PRRC2B, PRRC2C, PRRT3, PRRX2, PRSS23, PRSS48,
PRSS54, PRTFDC1, PRUNE1, PRXL2B, PSAP, PSD4, PSENEN, PSIP1, PSMA1, PSMA2, PSMA3, PSMA4, PSMA5, PSMA6, PSMA7, PSMB1, PSMB10, PSMB2, PSMB3, PSMB4, PSMB5, PSMB6, PSMB7, PSMB8, PSMB9,
PSMC1, PSMC2, PSMC3, PSMC4, PSMC5, PSMC6, PSMD1, PSMD10, PSMD11, PSMD12, PSMD13, PSMD14, PSMD2, PSMD3, PSMD4, PSMD6, PSMD7, PSMD8, PSMD9, PSME1, PSME2, PSMF1, PSMG1, PSMG2, PSRC1,
PSTK, PTBP1, PTBP2, PTCD3, PTCHD3, PTDSS1, PTGES3, PTGR1, PTOV1, PTP4A1, PTP4A2, PTPN11, PTPN18, PTPN2, PTPN3, PTPN6, PTPN7, PTPRA, PTPRC, PTPRK, PTPRN2, PTRH2, PTRHD1, PTS, PTTG1IP,
PUF60, PUM1, PUM2, PUS7, PWP1, PXMP2, PYCR1, PYGO1, PYM1, QARS, QDPR, QKI, QNG1, QPRT, QRICH1, QSOX1, R3HCC1, R3HDM1, R3HDM2, R3HDM4, RAB10, RAB11A, RAB11FIP5, RAB13, RAB14,
RAB1A, RAB1B, RAB23, RAB28, RAB2B, RAB35, RAB3GAP1, RAB3GAP2, RAB3IL1, RAB4BP, RAB5C, RAB6A, RAB6C, RAB7A, RAB8A, RABAC1, RABEPK, RABGAP1, RABGGTB, RABL3, RABL6, RAC1, RAC2, RACGAP1, RACK1,
RAD21, RAD23A, RAD23B, RAD51AP1, RAD51C, RAD52, RAD54L, RAD9A, RAE1, RAF1, RAG1, RALB, RALBP1, RALGAPB, RALGDS, RALY, RAN, RANBP1, RANBP6, RANBP9, RANGAP1, RANGRF, RAP1A, RAP1B, RAP1GDS1,
RAPGEF3, RARRES2, RARS2, RASA1, RASAL3, RASEF, RASGRP1, RASSF2, RASSF5, RB1, RBBP4, RBBP6, RBBP7, RBBP8, RBBP8NL, RBCK1, RBFOX2, RBIS, RBM10, RBM12, RBM14, RBM15, RBM17, RBM22, RBM23,
RBM25, RBM26, RBM28, RBM3, RBM34, RBM38, RBM39, RBM42, RBM5, RBM6, RBM8A, RBMS1, RBMX2, RBMXL3, RBPJ, RCAN1, RCBTB1, RCBTB2, RCC1, RCHY1, RCN1, RCN2, RCOR1, RCOR2, RCSD1,
RDH11, REC114, RECQL, REEP3, REEP4, REG3G, RELA, RELN, REM1, REPIN1, RER1, RERE, RERG, RESF1, REST, RETREG2, RETREG3, RETSAT, REV1, REXO1, REXO2, RFC1, RFC3, RFC4, RFC5,
RFK, RFTN1, RFTN2, RFX5, RFXANK, RGS10, RGS18, RGS19, RGS22, RGS6, RHD, RHEB, RHNO1, RHOA, RHOC, RHOF, RHOH, RHOQ, RHOT1, RIBC1, RICTOR, RIGI, RIMBP2, RIMS1, RING1,
RIPOR1, RIPOR3, RMDN3, RMI1, RMND5A, RNASE1, RNASEH1, RNASEH2A, RNASEH2C, RNASEK-C17orf49, RNF10, RNF11, RNF114, RNF13, RNF130, RNF135, RNF138, RNF144A, RNF167, RNF187, RNF207, RNF31, RNF34, RNF4, RNF44,
RNF5, RNF7, RNH1, RNPEP, RNPEPL1, RNPS1, RO60, ROCK1, ROMO1, RPA1, RPA2, RPA3, RPAIN, RPAP3, RPF1, RPF2, RPIA, RPL10, RPL10A, RPL11, RPL14, RPL15, RPL17-C18orf32, RPL18, RPL18A,
RPL19, RPL21, RPL22, RPL23, RPL24, RPL26L1, RPL27, RPL27A, RPL28, RPL30, RPL32, RPL34, RPL35, RPL35A, RPL36, RPL36A, RPL36AL, RPL37, RPL37A, RPL38, RPL39, RPL4, RPL41, RPL5, RPL6,
RPL8, RPL9, RPLP0, RPLP1, RPLP2, RPN1, RPN2, RPP30, RPP38, RPRD2, RPS10, RPS11, RPS13, RPS14, RPS15, RPS15A, RPS16, RPS17, RPS18, RPS19, RPS19BP1, RPS20, RPS21, RPS23, RPS24,
RPS25, RPS26, RPS27A, RPS27L, RPS28, RPS29, RPS3, RPS3A, RPS4X, RPS4Y1, RPS5, RPS6, RPS6KA1, RPS6KB2, RPS7, RPS8, RPS9, RPUSD3, RRAGA, RRAGC, RRM1, RRM2, RRP1, RRP1B, RRS1,
RSAD1, RSBN1, RSF1, RSL1D1, RSL24D1, RSPH1, RSPH10B, RSPH10B2, RSPH4A, RSPH6A, RSPO2, RSRC2, RSRP1, RTBDN, RTCA, RTCB, RTF1, RTKN, RTL6, RTN3, RTN4, RTRAF, RUFY1, RUNX1, RUSC2,
RUVBL1, RUVBL2, RWDD1, RYK, S100A10, S100A13, SAA1, SAC3D1, SACK1A, SACK1B, SACM1L, SACS, SAE1, SAFB, SAFB2, SAMD10, SAMD11, SAMD9, SAMM50, SANBR, SAP18, SAP30BP, SAPCD1, SAR1A, SARAF,
SARNP, SARS1, SART1, SART3, SASH3, SAT1, SATB1, SATL1, SBF1, SBF2, SBNO1, SBNO2, SCAF1, SCAF11, SCAF8, SCAMP2, SCAMP3, SCAND3, SCAP, SCCPDH, SCD, SCFD1, SCGB1C1, SCLT1, SCMH1,
SCN10A, SCN1B, SCN3A, SCNM1, SCNN1A, SCO2, SCOC, SCP2, SCPEP1, SCRN3, SCYL2, SDAD1, SDCBP, SDF4, SDHAF1, SDHAF4, SDHB, SDHC, SDHD, SDR39U1, SEC11A, SEC11C, SEC13, SEC14L1, SEC16A,
SEC16B, SEC24A, SEC24B, SEC24C, SEC31A, SEC61A1, SEC61B, SEC61G, SEC62, SEC63, SECISBP2, SEH1L, SEL1L, SELENOF, SELENOK, SELENOT, SELENOW, SEM1, SEMA3F, SEMA3G, SEMA4A, SEMA4B, SEMA4C, SEMA4D, SENP3,
SEPHS1, SEPHS2, SEPTIN11, SEPTIN2, SEPTIN6, SEPTIN7, SEPTIN8, SEPTIN9, SERBP1, SERF1A, SERHL2, SERINC1, SERINC3, SERINC5, SERP1, SERP2, SERPINB12, SERPINE2, SERTAD1, SERTAD2, SET, SETD1B, SETD2, SETD3, SETD5,
SETD9, SETDB1, SF1, SF3A1, SF3A3, SF3B1, SF3B2, SF3B3, SF3B5, SF3B6, SFPQ, SFSWAP, SFT2D1, SFXN3, SFXN5, SGIP1, SGSM2, SGSM3, SH2B2, SH2B3, SH2D1A, SH3BGRL, SH3BGRL3, SH3BP5, SH3GL1,
SH3GLB1, SH3KBP1, SH3RF2, SHANK2, SHARPIN, SHFL, SHISA3, SHISA4, SHISA5, SHKBP1, SHLD2, SHMT2, SHOC2, SHQ1, SIGMAR1, SINHCAF, SIPA1L2, SIRT2, SIRT3, SIRT6, SIVA1, SIX6, SKA2, SKA3, SKIC8,
SKP1, SLAMF7, SLBP, SLC10A7, SLC12A7, SLC15A4, SLC17A8, SLC1A4, SLC1A5, SLC20A1, SLC22A9, SLC24A4, SLC25A1, SLC25A11, SLC25A18, SLC25A20, SLC25A22, SLC25A3, SLC25A36, SLC25A4, SLC25A46, SLC25A47, SLC25A5, SLC25A51, SLC25A6,
SLC26A7, SLC26A9, SLC28A1, SLC29A3, SLC2A1, SLC30A8, SLC30A9, SLC35A2, SLC35A4, SLC35B1, SLC35E2A, SLC35E2B, SLC35F6, SLC37A3, SLC38A10, SLC38A11, SLC38A2, SLC39A1, SLC39A11, SLC39A13, SLC39A4, SLC39A6, SLC39A8, SLC3A2, SLC40A1,
SLC43A3, SLC44A3, SLC49A4, SLC4A1, SLC4A1AP, SLC50A1, SLC66A2, SLC6A17, SLC71A2, SLC7A1, SLC7A5, SLC8B1, SLCO4C1, SLCO6A1, SLF1, SLIRP, SLIT1, SLTM, SMAP2, SMARCA4, SMARCA5, SMARCAL1, SMARCB1, SMARCC1, SMARCC2,
SMARCD1, SMARCE1, SMC1A, SMC2, SMC3, SMC4, SMC5, SMDT1, SMG5, SMIM24, SMIM29, SMN1, SMO, SMPD4, SMS, SMTNL2, SMYD2, SMYD3, SNAP23, SNAP29, SNAPC5, SNAPIN, SND1, SNF8, SNHG32,
SNN, SNRK, SNRNP200, SNRNP25, SNRNP27, SNRNP40, SNRNP48, SNRNP70, SNRPA, SNRPA1, SNRPB, SNRPB2, SNRPC, SNRPD1, SNRPD2, SNRPD3, SNRPE, SNRPF, SNRPG, SNTA1, SNU13, SNUPN, SNW1, SNX1, SNX10,
SNX17, SNX22, SNX27, SNX32, SNX4, SNX5, SOCS3, SOD1, SON, SORBS3, SORD, SORL1, SOX4, SP3, SP8, SPAG17, SPAG5, SPAG7, SPAG9, SPANXD, SPATA16, SPATA18, SPATA20, SPATA31G1, SPATA9,
SPC25, SPCS1, SPCS2, SPDL1, SPEN, SPG11, SPG21, SPG7, SPIN1, SPINT2, SPMIP4, SPMIP5, SPNS1, SPON2, SPOP, SPPL2A, SPRED1, SPRY1, SPRYD3, SPTAN1, SPTBN1, SPTLC3, SQLE, SQSTM1, SREBF2,
SREK1, SRFBP1, SRI, SRL, SRM, SRP14, SRP19, SRP54, SRP68, SRP72, SRP9, SRPK1, SRPK2, SRPK3, SRPRA, SRRD, SRRM1, SRRM2, SRRT, SRSF1, SRSF10, SRSF11, SRSF2, SRSF3, SRSF4,
SRSF5, SRSF6, SRSF9, SS18L1, SS18L2, SSB, SSBP1, SSBP2, SSR1, SSR2, SSR4, SSRP1, SSU72, ST13, ST14, ST6GAL1, ST8SIA6, STAB2, STAG2, STAG3, STAMBP, STARD3NL, STARD7, STAT3, STAT5A,
STAT5B, STAU1, STAU2, STEEP1, STIL, STIP1, STK11IP, STK17A, STK26, STK32B, STK39, STK40, STMN1, STN1, STOML2, STOX1, STRA13, STRAP, STRN4, STT3B, STX10, STX19, STX8, STXBP1, SUB1,
SUCLG1, SUCO, SUDS3, SUGCT, SUGP2, SUGT1, SULT1C3, SULT4A1, SUMF2, SUMO1, SUMO3, SUMO4, SUN2, SUPT16H, SUPT4H1, SUPT5H, SUPT6H, SUPV3L1, SURF1, SUSD6, SUZ12, SV2A, SYCN, SYCP3, SYF2,
SYN1, SYNCRIP, SYNE2, SYNPO, SYPL1, SYT13, SYT14, SYT4, SYVN1, SZRD1, TAB2, TACC1, TACC3, TAF11, TAF15, TAF1D, TAF2, TAF4, TAF5, TAF6, TAF7, TAF9, TAFA4, TAGLN, TALDO1,
TAMALIN, TANK, TAP1, TAPBP, TARBP1, TARDBP, TARS1, TARS2, TARS3, TASOR, TATDN1, TATDN2, TAX1BP1, TBC1D1, TBC1D10A, TBC1D10C, TBC1D14, TBC1D2, TBC1D22B, TBC1D4, TBC1D5, TBC1D8B, TBC1D9B, TBCA, TBCB,
TBCD, TBK1, TBKBP1, TBL1XR1, TBPL1, TCEA1, TCEAL3, TCEAL4, TCEAL9, TCEANC2, TCERG1, TCF12, TCF20, TCF25, TCF3, TCF7L1, TCFL5, TCOF1, TCP1, TCTN3, TDG, TDP2, TDRD9, TECPR1, TECR,
TECRL, TENT4A, TEPSIN, TERF1, TERF2, TERF2IP, TERT, TESC, TET2, TET3, TEX10, TEX2, TEX261, TEX30, TEX35, TFAP4, TFDP1, TFDP2, TFE3, TFPT, TFRC, TGM7, TGOLN2, THAP12, THAP4,
THAP7, THOC2, THOC3, THOC7, TIA1, TIAL1, TIGD4, TIGD5, TIGD7, TIMCC, TIMELESS, TIMM13, TIMM17A, TIMM17B, TIMM21, TIMM22, TIMM23B, TIMM8B, TIMM9, TIMMDC1, TIMP2, TINF2, TIPE3, TIPIN, TIRAP,
TJAP1, TK1, TKT, TLCD3B, TLE5, TLK1, TLK2, TLN1, TM2D3, TM6SF2, TM9SF2, TM9SF3, TM9SF4, TMA7, TMBIM6, TMC6, TMCO1, TMED1, TMED10, TMED2, TMED3, TMED5, TMED9, TMEM106C, TMEM109,
TMEM115, TMEM117, TMEM123, TMEM126B, TMEM128, TMEM130, TMEM131, TMEM131L, TMEM134, TMEM135, TMEM140, TMEM147, TMEM14A, TMEM14B, TMEM150A, TMEM160, TMEM165, TMEM176A, TMEM18, TMEM183A, TMEM196, TMEM203, TMEM214, TMEM222, TMEM230,
TMEM243, TMEM248, TMEM25, TMEM254, TMEM263, TMEM44, TMEM50B, TMEM53, TMEM59, TMEM59L, TMEM63B, TMEM68, TMEM70, TMEM87A, TMEM92, TMEM94, TMEM97, TMEM9B, TMF1, TMIE, TMPO, TMPRSS11A, TMPRSS15, TMSB10, TMSB15A,
TMSB4X, TMSB4Y, TMTC1, TMTC3, TMUB1, TMX1, TMX2, TMX3, TNFAIP3, TNFAIP8, TNFRSF10B, TNIP2, TNKS, TNKS2, TNPO1, TNPO2, TNPO3, TNRC6A, TOLLIP, TOMM20, TOMM22, TOMM34, TOMM40, TOMM7, TOMM70,
TOP1, TOP2A, TOP2B, TOPBP1, TOR1AIP2, TOR3A, TOX, TOX4, TPD52, TPD52L2, TPI1, TPM4, TPMT, TPP1, TPP2, TPR, TPRKB, TPRN, TPT1, TPX2, TRA2A, TRA2B, TRAF4, TRAF7, TRAM1,
TRAPPC14, TRAPPC2, TRAPPC2L, TRAPPC3, TRAPPC4, TRAPPC6A, TRAPPC8, TRIAP1, TRIB3, TRIM13, TRIM14, TRIM27, TRIM28, TRIM33, TRIM37, TRIM44, TRIM51, TRIM63, TRIM7, TRIOBP, TRIP12, TRIP13, TRIP6, TRIR, TRMT2A,
TRMT61A, TRPT1, TRPV6, TRRAP, TRUB1, TSC1, TSC22D1, TSC22D4, TSEN15, TSEN34, TSG101, TSLIG3A, TSN, TSPAN3, TSPAN7, TSPOAP1, TSPYL1, TSR3, TTBK1, TTC14, TTC19, TTC3, TTF1, TTI1, TTK,
TTN, TTYH2, TUBA1A, TUBA4A, TUBB, TUBG1, TUFM, TUSC2, TUT4, TWF2, TXN, TXN2, TXNDC11, TXNDC15, TXNDC17, TXNIP, TXNL1, TXNL4A, TXNRD1, TYK2, TYMS, TYW5, U2AF1, U2AF2, U2SURP,
UAP1, UBA1, UBA2, UBA52, UBA6, UBAC1, UBAP1, UBAP2, UBAP2L, UBB, UBC, UBE2A, UBE2B, UBE2C, UBE2D2, UBE2D3, UBE2E1, UBE2E2, UBE2E3, UBE2F, UBE2G1, UBE2I, UBE2L3, UBE2L6, UBE2M,
UBE2N, UBE2O, UBE2Q1, UBE2Q2, UBE2R2, UBE2S, UBE2T, UBE2V1, UBE2V2, UBE2Z, UBE3A, UBE3D, UBE4A, UBL3, UBL4A, UBL5, UBL7, UBN1, UBP1, UBQLN1, UBQLN2, UBR1, UBR3, UBR5, UBR7,
UBTF, UBXN1, UBXN11, UBXN4, UBXN6, UCHL3, UCHL5, UCKL1, UCMA, UCP2, UFC1, UFD1, UFM1, UGP2, UHMK1, UHRF2, UIMC1, UMPS, UNC119, UNC13A, UNC13C, UNC45A, UNC50, UNC80, UNG,
UPF3A, UPK3B, UQCC2, UQCR10, UQCR11, UQCRB, UQCRC1, UQCRC2, UQCRFS1, UQCRH, UQCRQ, URM1, UROD, UROS, USB1, USH1G, USO1, USP1, USP11, USP14, USP20, USP22, USP25, USP33, USP34,
USP39, USP4, USP43, USP47, USP48, USP5, USP7, USP9X, USPL1, UTP11, UTP14C, UTP18, UTP23, UTP3, UTP6, UXT, VAMP2, VAMP3, VAMP7, VAPB, VAV1, VBP1, VCP, VDAC1, VDAC2,
VDAC3, VEGFA, VEZF1, VGF, VGLL4, VIM, VIRMA, VKORC1, VMP1, VOPP1, VPS16, VPS26A, VPS26B, VPS28, VPS36, VPS39, VPS4A, VPS51, VPS52, VPS72, VRK1, VRK3, VTI1A, VTI1B, WAC,
WARS1, WASF1, WASF2, WASHC2A, WBP11, WBP2, WDR1, WDR12, WDR17, WDR26, WDR45, WDR45B, WDR54, WDR55, WDR59, WDR6, WDR62, WDR77, WDR82, WDR83, WDR83OS, WIPF1, WIPF2, WIPI2, WIZ,
WNK1, WNK2, WNK4, WNT10B, WNT3A, WRN, WSB1, WTAP, WWP1, XAGE2, XKR8, XPC, XPNPEP1, XPNPEP3, XPO1, XPO5, XPO6, XPO7, XPOT, XRCC1, XRCC5, XRCC6, YARS1, YBX1, YBX3,
YDJC, YEATS2, YEATS4, YIPF1, YIPF2, YJU2B, YLPM1, YME1L1, YPEL1, YS003, YTHDC1, YTHDF1, YTHDF2, YWHAB, YWHAE, YWHAH, YWHAQ, YWHAZ, YY1, YY1AP1, ZAP70, ZBED1, ZBED10P, ZBED3, ZBED5,
ZBTB1, ZBTB18, ZBTB22, ZBTB4, ZBTB44, ZBTB9, ZC3H11A, ZC3H15, ZC3H4, ZC3H6, ZC3H7A, ZC3HAV1, ZCCHC8, ZCCHC9, ZCRB1, ZDBF2, ZDHHC19, ZDHHC5, ZDHHC6, ZDHHC7, ZDHHC8, ZFAND1, ZFAND2B, ZFAND3, ZFAND4,
ZFAND5, ZFAND6, ZFC3H1, ZFP36, ZFP36L2, ZFP69, ZFR, ZGPAT, ZGRF1, ZIC2, ZIM3, ZMAT2, ZMIZ1, ZMIZ2, ZMPSTE24, ZMYM2, ZMYM3, ZMYM4, ZMYND11, ZMYND19, ZNF146, ZNF181, ZNF189, ZNF195, ZNF207,
ZNF212, ZNF217, ZNF22, ZNF230, ZNF266, ZNF277, ZNF28, ZNF292, ZNF30, ZNF300, ZNF302, ZNF32, ZNF326, ZNF331, ZNF337, ZNF354C, ZNF384, ZNF385A, ZNF385B, ZNF395, ZNF410, ZNF419, ZNF428, ZNF444, ZNF451,
ZNF462, ZNF485, ZNF511, ZNF512B, ZNF521, ZNF526, ZNF546, ZNF547, ZNF554, ZNF562, ZNF563, ZNF565, ZNF574, ZNF579, ZNF581, ZNF594, ZNF605, ZNF607, ZNF624, ZNF629, ZNF641, ZNF670, ZNF672, ZNF680, ZNF687,
ZNF692, ZNF7, ZNF704, ZNF706, ZNF721, ZNF75A, ZNF75D, ZNF76, ZNF768, ZNF786, ZNF791, ZNF813, ZNF816, ZNF823, ZNF83, ZNF91, ZNG1F, ZNHIT1, ZNHIT3, ZNHIT6, ZNRF2, ZNRF4, ZRANB2, ZSCAN18, ZSCAN22,
ZSCAN29, ZSWIM5, ZUP1, ZWINT, ZYX
